box H/ACA sno(s)RNA 3'-end processing
Danio rerio, Gene Ontology annotations

Any process involved in forming the mature 3' end of a box H/ACA RNA molecule.

Identifier: GO:0000495
Synonyms: box H/ACA RNA 3' end processing
Parent terms: is a sno(s)RNA 3'-end processing; is a box H/ACA sno(s)RNA processing
Aspect: biological process
Evidence codes: IBA biological aspect of ancestor

Genes annotated directly (1):
- dkc1 (dyskerin pseudouridine synthase 1): involved in, IBA
